GO term: striatal medium spiny neuron differentiation
Species: Sus scrofa
Database: Gene Ontology annotations
Description: The process in which a relatively unspecialized cell acquires specialized features of a medium spiny neuron residing in the striatum.
Identifier: GO:0021773
Synonyms: medium-sized spiny neuron differentiation; striatal MSN differentiation
Parent terms: is a forebrain neuron differentiation; is a GABAergic neuron differentiation; part of striatum development
Aspect: biological process
Evidence codes: IEA electronic annotation

Genes annotated directly (1):
- INHBA (inhibin subunit beta A): involved in, IEA
